# RAB1A

Organism: Homo sapiens
Source: Harmonizome dataset Pathway Commons Protein-Protein Interactions
Set type: interacting protein
Association: protein-protein associations from low-throughput or high-throughput protein-protein interaction data
Measurement: association by data aggregation

RAB1A, member RAS oncogene family. This gene encodes a member of the Ras superfamily of GTPases. Members of the gene family cycle between inactive GDP-bound and active GTP-bound forms. This small GTPase controls vesicle traffic from the endoplasmic reticulum to the Golgi apparatus. Multiple alternatively spliced transcript variants have been identified for this gene which encode different protein isoforms. [provided by RefSeq, Oct 2008] (NCBI Entrez Gene Database, 5861)

Genes (1662):
AARS1, ABAT, ABCF1, ABI1, ABL1, ABO, ABR, ACAA1, ACAD9, ACADM, ACAP2, ACLY, ACO2, ACOT11, ACOX1, ACSF2, ACTA1, ACTA2, ACTB, ACTBL2, ACTC1, ACTG1, ACTN1, ACTN4, ACTR1A,
ADAM10, ADCK1, ADD1, ADRM1, AGK, AGL, AGO1, AGO2, AGR2, AHCY, AHNAK, AIDA, AIFM1, AKR7A2, AKT1, AKT1S1, ALB, ALDH2, ALDH3A2, ALDH9A1, ALDOA, ALDOC, ALYREF, AMPD1, ANAPC10,
ANAPC7, ANGPT2, ANK2, ANKAR, ANKFY1, ANKRD11, ANP32A, ANP32B, ANXA1, ANXA11, ANXA2, ANXA3, ANXA4, ANXA5, ANXA6, ANXA7, ANXA9, AP1B1, AP1G1, AP1M2, AP1S1, AP2A1, AP2A2, AP2B1, AP2M1,
AP3B1, AP3D1, AP3M1, AP3S1, APEX1, APLP1, APOBEC3B, APOL2, APPL2, ARAF, ARAP1, ARAP3, ARCN1, ARF1, ARF4, ARF5, ARF6, ARFGEF1, ARFGEF2, ARFRP1, ARHGAP1, ARHGAP17, ARHGAP18, ARHGAP35, ARHGAP8,
ARHGEF1, ARHGEF10L, ARHGEF2, ARHGEF26, ARHGEF7, ARL1, ARL15, ARL2, ARL5A, ARL6IP1, ARL8A, ARL8B, ARPC3, ARPC4, ARR3, ARRB1, ARRB2, ASAH1, ASB5, ASB9, ASF1A, ASH2L, ASNS, ASPH, ASPSCR1,
ATG2A, ATG2B, ATG3, ATG4B, ATG5, ATG7, ATIC, ATM, ATP1A1, ATP1B3, ATP2A2, ATP4A, ATP5F1A, ATP5F1B, ATP5F1C, ATP5MG, ATP5MK, ATP5PO, ATP6V0C, ATP6V0D1, ATP6V1A, ATP6V1B2, ATP6V1C1, ATP6V1C2, ATP6V1D,
ATP6V1E1, ATP6V1G1, ATP6V1G2, ATP6V1H, ATR, AURKA, BACH1, BAG3, BAG5, BAIAP2, BAZ1A, BAZ1B, BCAP29, BCAP31, BCAS2, BCCIP, BCKDHA, BCL7C, BCLAF1, BET1, BIN1, BLOC1S1, BLOC1S2, BLOC1S4, BLOC1S5,
BLOC1S6, BNIP1, BOLA2, BPNT1, BRIX1, BUB3, BZW1, C18orf32, C1orf35, C1QBP, CAB39, CACYBP, CAD, CADPS2, CALB1, CALCOCO2, CALD1, CALM1, CALML5, CALR, CALU, CAMK2G, CAMSAP3, CAND1, CANX,
CAPNS1, CAPZA1, CAPZB, CARM1, CASK, CAT, CBR3, CBX1, CCDC50, CCDC59, CCNB1, CCNB2, CCND1, CCT2, CCT3, CCT4, CCT7, CCT8, CD44, CD46, CD63, CD81, CD9, CDC23, CDC42,
CDC42BPB, CDC42BPG, CDC42SE2, CDC5L, CDC73, CDCP1, CDIPT, CDK1, CDK11A, CDK2, CDK4, CDK5, CDKN1A, CELF2, CENPV, CEP290, CEP55, CFL1, CHAF1A, CHD3, CHD4, CHEK1, CHM, CHML, CHMP1A,
CHMP1B, CHMP2A, CHMP4B, CHMP5, CHMP6, CHP1, CIB1, CIRBP, CISD2, CKAP4, CKAP5, CKB, CKM, CKMT1A, CLASP1, CLASP2, CLCN7, CLDN3, CLIC1, CLINT1, CLN5, CLPB, CLTA, CLTC, CLTCL1,
CNDP2, CNGA3, CNN2, CNOT12, CNPY3, CNTNAP2, COA5, COBLL1, COG3, COG4, COG5, COL1A1, COMMD3, COPA, COPB1, COPB2, COPE, COPG1, COPG2, COPZ1, COX5B, COXFA4, CPA1, CPLX1, CPNE1,
CPNE3, CPSF6, CREB1, CRISPLD2, CRKL, CS, CSE1L, CSK, CSN2, CSNK1A1, CSNK1D, CSNK2A2, CSNK2B, CST4, CSTA, CSTB, CTNNA1, CTNNB1, CTNND1, CTPS1, CTSA, CTSD, CTTN, CUL2, CUL3,
CUX1, CYP2C8, CYP4Z2P, DAGLB, DAZAP1, DCD, DCPH1, DCTN2, DCTN3, DDAH1, DDB1, DDOST, DDX1, DDX17, DDX21, DDX3X, DDX5, DES, DGAT2L7P, DGKE, DGKG, DGKK, DGKQ, DGKZ, DHRS2,
DHX15, DHX29, DHX30, DHX9, DIAPH1, DIDO1, DKC1, DLAT, DLD, DNAJA1, DNAJA2, DNAJB1, DNAJC10, DNAJC9, DNM1, DNM1L, DNM2, DNMBP, DOCK1, DOCK5, DOCK6, DOK1, DOP1B, DPYSL2, DRC4,
DSC2, DSG1, DSP, DST, DSTN, DTD1, DTNBP1, DTYMK, DUSP3, DUT, DYNC1H1, DYNC1I2, DYNC1LI1, DYNC1LI2, DYNLL1, DYNLL2, DYNLRB1, ECH1, ECPAS, ECSIT, EEF1A1, EEF1A2, EEF1B2, EEF1G, EEF2,
EFTUD2, EGFR, EHD1, EHD4, EIF2B1, EIF2B2, EIF2B3, EIF2B4, EIF2B5, EIF2D, EIF3I, EIF3M, EIF4A1, EIF4B, EIF4G3, EIF5A, EIF5A2, ELAVL1, ELMO3, EMD, EML4, ENO1, ENO2, ENO3, EPB41,
EPB41L1, EPB41L2, EPB41L5, EPCAM, EPDR1, EPHA2, EPHB2, EPPK1, EPS8, EPS8L2, EPS8L3, ERBB3, ERBIN, ERC2, ERGIC1, ERGIC2, ERGIC3, ERLIN1, ERLIN2, ESS2, ESYT1, ETFA, EWSR1, EXOC1, EXOC2,
EXOC3, EXOC4, EXOC5, EXOC6, EXOC7, EXOC8, EXOSC9, EXPH5, EZR, F7, FAM91A1, FAR1, FASN, FBXO2, FCHO2, FEN1, FERMT1, FERMT2, FGD3, FGD4, FH, FIG4, FIP1L1, FIS1, FKBP1A,
FLCN, FLG2, FLII, FLNA, FLNB, FLNC, FLOT1, FLYWCH1, FNBP1L, FNIP1, FRMPD3, FSCN1, FTSJ3, FUS, FYCO1, G3BP1, G6PD, GAA, GABARAP, GABARAPL1, GABARAPL2, GADD45GIP1, GALC, GANAB, GAPDH,
GAPVD1, GARS1, GART, GATAD2A, GBA1, GBE1, GBF1, GCN1, GDI1, GDI2, GEMIN2, GEMIN4, GET3, GET4, GFAP, GIGYF2, GIPC1, GLYR1, GM2A, GMPS, GNA11, GNAI1, GNAI2, GNAI3, GNAQ,
GNAS, GNB1, GNL3L, GOLGA2, GOLGA5, GOLGA7, GOLGB1, GOLIM4, GOLPH3, GOLPH3L, GOLT1B, GOPC, GORASP1, GORASP2, GOSR1, GOSR2, GOT1, GPA33, GPC4, GPC6, GPI, GPRC5A, GRB10, GRB2, GRIPAP1,
GRTP1, GRWD1, GSK3B, GSN, GSTM1, GSTP1, GTF2I, GTF3C4, GTPBP1, GTSE1, GUK1, GYG1, GYS1, H1-10, H1-2, H1-3, H2AC21, H2AC4, H2BC13, H2BC17, H2BC21, H3-3A, H4C6, HACD3, HADHA,
HADHB, HAUS1, HAUS3, HAX1, HBA2, HCFC1, HDHD5, HEBP2, HEY1, HGS, HIKESHI, HIP1, HIP1R, HIRIP3, HIVEP1, HLA-A, HLA-B, HLA-C, HMGB1, HMMR, HNRNPA1, HNRNPA1L2, HNRNPA2B1, HNRNPA3, HNRNPAB,
HNRNPC, HNRNPD, HNRNPDL, HNRNPF, HNRNPH1, HNRNPH2, HNRNPH3, HNRNPK, HNRNPL, HNRNPM, HNRNPR, HNRNPU, HNRNPUL1, HOOK1, HOOK2, HOXA9, HOXB9, HOXC8, HOXC9, HPRT1, HRNR, HSD17B10, HSD17B4, HSP90AA1, HSP90AA2P,
HSP90AB1, HSP90B1, HSPA1B, HSPA1L, HSPA4, HSPA5, HSPA6, HSPA7, HSPA8, HSPA9, HSPB1, HSPBP1, HSPD1, HSPE1, HSPH1, HTT, HUWE1, HYOU1, IDH1, IDH2, IER3IP1, IFIT5, IGF2BP1, IGF2BP2, IGF2BP3,
IGHG1, IGHG2, IGHM, IGKV1-5, ILF2, ILF3, ILK, ILKAP, IMPDH2, INPP4B, IPCEF1, IPO5, IPO7, IQCB1, IQGAP1, IQGAP2, IQGAP3, IRF9, IST1, ITGA11, ITGA2, ITGA3, ITGA6, ITGAV, ITGB1,
ITGB4, ITGB5, ITPK1, IWS1, JAK1, JUP, KARS1, KBTBD6, KEAP1, KHDRBS1, KHSRP, KIF11, KIF1A, KIF20B, KIF26A, KIF2A, KIF4A, KIF5A, KIF5B, KIFC1, KLC1, KLC2, KLC4, KLF16, KNTC1,
KPNB1, KRAS, KRT1, KRT10, KRT13, KRT14, KRT16, KRT17, KRT18, KRT19, KRT2, KRT24, KRT3, KRT31, KRT33B, KRT35, KRT36, KRT4, KRT5, KRT6A, KRT6B, KRT6C, KRT75, KRT76, KRT77,
KRT8, KRT82, KRT85, KRT9, KYAT3, KYNU, LAMP1, LAMP2, LAMTOR3, LANCL1, LDHA, LDHAL6A, LDHB, LEMD3, LENG1, LETM2, LGALS3BP, LGALS7B, LGMN, LGR5, LIMA1, LIMS1, LIN7C, LMNA, LMO7,
LOX, LPCAT2, LRBA, LRCH4, LRP10, LRP1B, LRP4, LRRC57, LRRFIP1, LSG1, LSM14A, LSM2, LTN1, LYAR, LYN, MAD2L1, MAG, MAGED2, MAP1B, MAP1S, MAP2K2, MAP2K3, MAP2K4, MAP4, MAP7D2,
MAPK1, MAPK13, MAPK14, MAPK3, MAPK7, MAPK8, MAPK8IP3, MAPKAPK2, MAPKAPK3, MAPRE1, MAPRE3, MARCKS, MARCKSL1, MARK2, MATR3, MAX, MAZ, MCAM, MCM2, MCM3, MCM5, MDH1, MDH2, MED14, MED30,
MED8, MICAL1, MICALL1, MIF, MKI67, MOB1B, MOGS, MON2, MOSPD2, MOV10, MPRIP, MRPL16, MSANTD4, MSN, MSR1, MSX1, MTAP, MTHFD1, MTOR, MTPN, MUC13, MVB12A, MVP, MX1, MYBBP1A,
MYC, MYH1, MYH10, MYH14, MYH9, MYL12A, MYL12B, MYL6, MYL6B, MYO1A, MYO1C, MYO1D, MYO6, MYO7B, MYOF, MZT2B, NAA15, NAAA, NACA, NAGLU, NAP1L1, NAP1L4, NAPA, NAPG, NBR1,
NCAPG, NCOA7, NCOR1, NCSTN, NDUFAF3, NEDD1, NEDD4, NEFM, NEK6, NEK9, NEU1, NF1, NF2, NHERF1, NIBAN2, NIF3L1, NIPSNAP1, NIPSNAP2, NKIRAS2, NME1, NME2, NOLC1, NOP10, NPEPPS, NPM1,
NRAS, NRBP1, NRF1, NSDHL, NSF, NSMAF, NSMCE3, NUCLEOLIN, NUDC, NUDT1, NUDT21, NUDT3, NUMA1, NUP155, NUP188, NUP210, NUP214, NUP50, NUP88, NXF1, OCRL, OPA1, OSBP, OSBPL10, OSBPL11,
OSBPL3, OSBPL8, OTUB1, OXCT1, OXSR1, P4HB, PABPC1, PABPC4, PABPN1, PACSIN2, PAFAH1B1, PAICS, PCBD1, PCBP1, PCBP2, PCK2, PCP4, PCP4L1, PCTP, PCYOX1, PCYT2, PDCD10, PDCD4, PDCD6, PDCD6IP,
PDCD7, PDIA3, PDIA4, PDIA6, PDS5A, PDS5B, PDZD8, PEA15, PEBP1, PFDN2, PFKFB3, PFKL, PFKM, PFKP, PFN1, PFN2, PGAM1, PGAM2, PGAM5, PGD, PGK1, PGM2, PHACTR4, PHB1, PHB2,
PHGDH, PHLDA2, PHLDA3, PICK1, PIK3C2B, PIK3R1, PIK3R4, PIN1, PIP, PITPNA, PITPNB, PITPNM1, PKLR, PKM, PKN2, PKP1, PLA2G4A, PLA2G4B, PLCB3, PLEC, PLEK2, PLEKHA1, PLEKHA2, PLEKHA5, PLEKHA7,
PLEKHF2, PLEKHG3, PLEKHH1, PLIN3, PLOD1, PLOD3, PLS1, PLS3, PLXNB2, PMF1, PNP, POF1B, POLR1A, POLR1C, POLR1E, POLR1G, POLR2A, POTEKP, PPIA, PPIL1, PPM1A, PPM1B, PPP1CA, PPP1CB, PPP1R7,
PPP1R9B, PPP2CA, PPP2R1A, PPP2R1B, PPP2R2A, PPP2R2B, PPP2R2D, PPP3R1, PPP4R3A, PPP5C, PPT1, PRAF2, PRC1, PRDX1, PRDX2, PRDX3, PRDX4, PRDX6, PRKAA1, PRKAB1, PRKAG1, PRKAR2A, PRKCD, PRKCI, PRKDC,
PRMT1, PRMT5, PRPF19, PRPF31, PRPF38B, PRPF39, PRPF8, PRPH, PRRC1, PRRC2C, PRXL2A, PSAP, PSEN1, PSMA1, PSMA2, PSMA3, PSMA4, PSMA5, PSMA6, PSMA7, PSMB1, PSMB2, PSMB3, PSMB5, PSMB6,
PSMB7, PSMC1, PSMC3, PSMC5, PSMC6, PSMD2, PSMD6, PSMD7, PTBP1, PTBP3, PTCH2, PTGES2, PTGFRN, PTK2, PTK2B, PTP4A1, PTPN1, PTPN11, PTPN6, PTPN9, PTTG1IP, PUS1, PWP1, PYGB, QDPR,
QPCT, RAB10, RAB11A, RAB11B, RAB11FIP5, RAB12, RAB13, RAB14, RAB15, RAB17, RAB18, RAB19, RAB1B, RAB20, RAB21, RAB23, RAB25, RAB2A, RAB31, RAB33B, RAB35, RAB39A, RAB3C, RAB3GAP1, RAB3GAP2,
RAB43, RAB5A, RAB5B, RAB5C, RAB6A, RAB7A, RAB8A, RAB8B, RAB9A, RABAC1, RABEP1, RABGGTA, RABGGTB, RABIF, RABL2A, RABL3, RABL6, RAC1, RAC2, RAC3, RACGAP1, RACK1, RAE1, RALA, RALB,
RAN, RANBP1, RANBP17, RANBP6, RANBP9, RANGAP1, RAP1A, RAP1GDS1, RAP2B, RAP2C, RAPGEF4, RASL11A, RB1, RBBP4, RBBP6, RBFOX2, RBM10, RBM14, RBM34, RBM39, RBMXL2, RBX1, RCBTB1, RCC2, RCN2,
RDX, REPS1, RER1, RFK, RGS3, RHEB, RHOA, RHOB, RHOC, RHOF, RHOG, RHOT1, RHOT2, RIC8A, RIF1, RIMS1, RIN1, RINT1, RMND1, RNH1, RNPC3, RO60, ROCK1, RPA1, RPA2,
RPA3, RPL10A, RPL10L, RPL11, RPL12, RPL13, RPL13A, RPL14, RPL15, RPL18, RPL19, RPL21, RPL22, RPL23A, RPL24, RPL27, RPL3, RPL30, RPL31, RPL35A, RPL36, RPL38, RPL4, RPL5, RPL6,
RPL7A, RPL8, RPLP0, RPLP1, RPLP2, RPN1, RPRD1A, RPRD1B, RPS10, RPS11, RPS13, RPS14, RPS15A, RPS16, RPS17, RPS18, RPS19, RPS19BP1, RPS2, RPS20, RPS23, RPS24, RPS25, RPS27, RPS28,
RPS3, RPS3A, RPS4X, RPS5, RPS6, RPS6KA1, RPS6KA3, RPS6KA4, RPS6KA5, RPS7, RPS8, RPS9, RPTN, RRAS, RRAS2, RRBP1, RSF1, RSL1D1, RSU1, RTCB, RTN3, RUFY1, RUSC2, RUVBL1, RUVBL2,
S100A11, S100A16, S100A8, S100A9, SACK1D, SACM1L, SAG, SAMHD1, SAR1A, SAR1B, SARNP, SARS1, SART3, SCAMP1, SCAMP2, SCAMP3, SCAMP4, SCARB2, SCFD1, SCFD2, SCP2, SCYL1, SCYL2, SDC3, SDCBP,
SDF4, SDHA, SDHB, SEC16A, SEC22B, SEC23A, SEC24A, SEC24B, SEC24C, SEC31A, SEC61A1, SEC61B, SEC61G, SEL1L, SELENBP1, SEPTIN10, SEPTIN11, SEPTIN14, SEPTIN2, SEPTIN7, SEPTIN8, SEPTIN9, SERBP1, SERPINB13, SERPINB2,
SERPINB3, SERPINB4, SERPINE1, SERPINH1, SF3B1, SF3B2, SF3B3, SF3B5, SFN, SFPQ, SFT2D2, SFT2D3, SGK3, SGPL1, SH2D3A, SH3BGRL2, SH3BP1, SH3GL2, SH3GLB1, SH3GLB2, SHB, SHD, SHMT2, SIGMAR1, SIN3A,
SKA3, SKP1, SLC16A8, SLC1A5, SLC25A11, SLC25A12, SLC25A3, SLC25A33, SLC25A5, SLC2A1, SLC2A14, SLC2A3, SLC30A9, SLC3A2, SLC5A3, SLC7A1, SLK, SMAD2, SMAD4, SMARCA5, SMARCB1, SMC1A, SMC2, SMC3, SMC4,
SMN2, SNAP23, SNAP29, SNAPIN, SNF8, SNPH, SNRNP200, SNRNP35, SNRNP70, SNRPA, SNRPB, SNRPC, SNRPD1, SNRPD2, SNRPD3, SNRPE, SNRPG, SNTB2, SNX1, SNX12, SNX13, SNX14, SNX15, SNX17, SNX2,
SNX27, SNX3, SNX4, SNX5, SNX6, SNX7, SNX8, SNX9, SORBS1, SPATA24, SPC25, SPECC1L, SPTAN1, SPTBN1, SPTLC2, SQOR, SQSTM1, SRI, SRP14, SRP19, SRP54, SRP68, SRP72, SRRM2, SRRT,
SRSF1, SRSF3, SRSF5, SRSF7, SSB, SSBP1, SSR4, SSRP1, STAG1, STAM, STAMBPL1, STARD10, STARD5, STARD7, STAT1, STAT3, STAT5A, STAT5B, STAT6, STBD1, STEAP3, STIP1, STK38, STK39, STOML2,
STX12, STX16, STX17, STX18, STX3, STX4, STX5, STX7, STXBP1, STXBP2, STXBP3, SUMO2, SUPT16H, SUPT5H, SVOPL, SWAP70, SYK, SYN2, SYNCRIP, SYNE1, SYNE2, SYNGR2, SYNJ2BP, SYT5, TAF1,
TAF15, TAGLN2, TAOK1, TAOK3, TAP1, TAP2, TARDBP, TBC1D1, TBC1D10B, TBC1D15, TBC1D17, TBC1D2B, TBC1D4, TBC1D9B, TCOF1, TCP1, TEC, TELO2, TENM3, TERF2, TEX10, TF, TFCP2, TFG, TFRC,
TGFBRAP1, TGM1, THBS1, THOC2, THRAP3, TIA1, TIAL1, TIMM44, TIMM50, TJP1, TJP2, TKT, TLN1, TLN2, TM9SF1, TMED1, TMED10, TMEM160, TMPO, TMX1, TNFAIP8, TNK1, TNPO1, TNPO2, TNRC6B,
TNRC6C, TOM1, TOMM34, TOMM70, TOP1, TOPBP1, TP53, TP53BP2, TPD52, TPI1, TPM1, TPM4, TPX2, TRA2A, TRAP1, TRAPPC3, TRAPPC4, TRAPPC5, TRIM21, TRIM24, TRIM25, TRIM28, TRIM33, TRIP11, TRRAP,
TSC1, TSG101, TTC19, TTC4, TTI1, TUBA1A, TUBA1B, TUBA1C, TUBA3C, TUBA4A, TUBA4B, TUBB, TUBB1, TUBB2A, TUBB3, TUBB4B, TUBB6, TUBB8, TUBGCP2, TWF2, TXLNA, TXLNG, TXN, U2AF2, U2SURP,
UBA52, UBB, UBC, UBE2K, UBE2L3, UBE2V1, UBE3B, UBL4A, UBQLN2, UCHL1, UCHL3, UGDH, UHRF1, ULK3, UNC93B1, UPF1, UPF2, URGCP, USE1, USH1C, USO1, USP8, USP9X, VAC14, VAMP2,
VAMP3, VAMP7, VAMP8, VAPA, VAPB, VASP, VAT1, VAV2, VCL, VCP, VDAC2, VIM, VIPAS39, VPS11, VPS16, VPS18, VPS25, VPS26A, VPS28, VPS29, VPS33A, VPS33B, VPS35, VPS36, VPS37B,
VPS39, VPS45, VPS4A, VPS4B, VPS51, VPS52, VRK1, VSNL1, VTA1, VTI1A, VTN, WASF2, WASH2P, WASHC2A, WASHC2C, WASHC3, WASHC4, WASHC5, WASL, WBP2, WDFY1, WDFY3, WDR1, WDR11, WDR41,
WDR45, WDR45B, WDR48, WDR77, WLS, XPO1, XPO4, XPO5, XPO7, XPOT, XRCC5, XRCC6, XRN2, YAE1, YBX1, YBX3, YES1, YIF1A, YIPF1, YKT6, YTHDC2, YWHAB, YWHAE, YWHAG, YWHAH,
YWHAQ, YWHAZ, ZFPL1, ZFYVE1, ZMAT5, ZNF593, ZNF768, ZNFX1, ZRANB2, ZW10, ZWILCH, ZWINT

Link: http://www.ncbi.nlm.nih.gov/gene/5861
